Compound: WAY-385123
Species: Homo sapiens
Database: Probes & Drugs

Targets (5):
- ALDH1A1 (aldehyde dehydrogenase 1 family member A1): biochemical pActivity 4.4
- HPGD (15-hydroxyprostaglandin dehydrogenase): biochemical pActivity 4.4
- HTT (huntingtin): biochemical pActivity 6.1
- AMPC: biochemical pActivity 4.25
- KDM4E (lysine demethylase 4E): biochemical pActivity 4.45
